Organism: Homo sapiens
Source: Enrichr library Rummagene transcription factors
Set type: gene sets mined from supplementary tables of open-access papers
Resource: https://rummagene.com/

Genes (128):
ADAT1, ADD1, AFF4, ALG14, ANKRD10, ARID1B, ARRDC3, BAIAP2, BRWD1, CAMK2D, CARNMT1, CCDC82, CCDC85C, CEBPG, CIART, CLK1, CLPX, COQ10A, CRELD2, DCAF11, DDIT3, DNAJB11, DNMT3A, DNPEP, EHD1,
EID1, ELMOD2, ETNK1, FAM50A, FANCC, FOXRED2, GAR1, GGA2, GNAS, GOLT1B, GPRC5B, HERPUD1, HPS5, IP6K1, JOSD1, KLF16, KLHDC10, LSM14B, MAP2, MAPKAPK2, MDC1, ME2, MFF, MICAL1, MICAL3,
MRS2, MYDGF, NAA25, NHS, NKRF, NR4A3, NSMCE3, NT5DC1, NUP50, NUS1, PAK2, PCF11, PGAP6, PHF20L1, PPIF, PPP1R2, PPP1R2B, PPP1R2P1, PREPL, PSD3, PTHLH, PTP4A1, PURB, RAB35, RALGDS,
RASGRF1, RASGRP3, RBM20, RCCD1, REPS1, REV1, RNF103, RYBP, SCAMP2, SCARB2, SCYL1, SDF2L1, SEPHS1, SLC20A1, SLC25A33, SLC25A38, SLC30A7, SLC31A1, SLC33A1, SLC35F5, SLC39A14, SLC71A2, SLC7A1, SNCA, SRM,
STX3, TBC1D13, TBC1D24, TLCD4, TMEM41B, TMF1, TNFRSF14, TOLLIP, TPST2, TRAF4, TXNDC11, UBE2B, USP36, VAPB, VPS13C, WASHC5, WASL, WDR82, WIPF3, WSB1, XBP1, XPNPEP3, YARS1, ZBTB2, ZBTB43,
ZNF469, ZNF512, ZPR1

Gene set: PMC9314667-Table 1.xlsx-Regulons-XBP1 XBP1
Study: PMC9314667
